# mast cell degranulation

Organism: Canis lupus familiaris
Source: Gene Ontology annotations
Aspect: biological process
Evidence codes: IEA electronic annotation; ISS sequence or structural similarity

The regulated exocytosis of secretory granules containing preformed mediators such as histamine, serotonin, and neutral proteases by a mast cell.

Genes annotated directly (2):
- GRP (gastrin releasing peptide): involved in, ISS; IEA
- KIT (KIT proto-oncogene, receptor tyrosine kinase): involved in, ISS; IEA

Genes annotated directly: involved in, IEA (6):
GNAI1, GNAQ, GPR15LG, NR4A3, RAB44, SCN11A

Further genes annotated to more specific terms (2):
- SLC18A2 (solute carrier family 18 member A2)
- SNAP23 (synaptosome associated protein 23)

Identifier: GO:0043303
Synonyms: mast cell granule exocytosis
Parent terms: is a lysosome localization; is a leukocyte degranulation; is a establishment of organelle localization; part of mast cell activation involved in immune response; part of mast cell mediated immunity
Child terms with annotated genes: serotonin secretion by mast cell (1); histamine secretion by mast cell (2)
